Organism: Homo sapiens
Source: Enrichr library GO Biological Process 2026
Set type: genes annotated to a Gene Ontology biological process
Resource: http://www.geneontology.org/

Genes (33):
- INTS10 (integrator complex subunit 10)
- INTS1 (integrator complex subunit 1)
- ZCCHC7 (zinc finger CCHC-type containing 7)
- EXOSC2 (exosome component 2)
- DXO (decapping exoribonuclease)
- INTS9 (integrator complex subunit 9)
- INTS14 (integrator complex subunit 14)
- WDR82 (WD repeat domain 82)
- INTS7 (integrator complex subunit 7)
- RBX1 (ring-box 1)
- EXOSC3 (exosome component 3)
- INTS6 (integrator complex subunit 6)
- INTS13 (integrator complex subunit 13)
- INTS12 (integrator complex subunit 12)
- XRN1 (5'-3' exoribonuclease 1)
- INTS8 (integrator complex subunit 8)
- INTS11 (integrator complex subunit 11)
- INTS2 (integrator complex subunit 2)
- EXOSC8 (exosome component 8)
- EXOSC10 (exosome component 10)
- EXOSC6 (exosome component 6)
- ZC3H4 (zinc finger CCCH-type containing 4)
- INTS3 (integrator complex subunit 3)
- ARMC5 (armadillo repeat containing 5)
- EXOSC9 (exosome component 9)
- EXOSC5 (exosome component 5)
- PPP2R1A (protein phosphatase 2 scaffold subunit Aalpha)
- INTS5 (integrator complex subunit 5)
- EXOSC7 (exosome component 7)
- INTS15 (integrator complex subunit 15)
- PPP2CA (protein phosphatase 2 catalytic subunit alpha)
- EXOSC4 (exosome component 4)
- INTS4 (integrator complex subunit 4)

Gene set: Nuclear RNA Surveillance (GO:0071027)
